microRNA: cfa-miR-505
Species: Canis lupus familiaris
Database: miRDB v6.0
Method: targets predicted by MirTarget, scored from 50 to 100; a score above 80 is most likely real

Predicted targets, score 80 to 90 (26):
TATDN2, SEMA5A, CTSO, VASP, TRPM3, SHROOM4, SLC8B1, GNAO1, TECPR1, SAPCD1, MEPCE, GPR137B, MYRF, SRC, PYGO2, PSMB2, CADM2, RALGAPA2, AEN, DESI2, FRMD6, TMEM178B, TUB, KCNT2, PLEKHB1,
IFIT3

Predicted targets, score 90 to 100 (6):
- CREBL2 (cAMP responsive element binding protein like 2)
- FBXO42 (F-box protein 42)
- NFS1 (NFS1 cysteine desulfurase)
- MAP4K3 (mitogen-activated protein kinase kinase kinase kinase 3)
- CDK5 (cyclin dependent kinase 5)
- SLC2A1 (solute carrier family 2 member 1)

Transcript models since retired from RefSeq, score 80 or more (49):
XM_014117121, XM_014116018, XM_003433009, XM_014112659, XM_860777, XM_014118336, XM_014122705, XM_014118333, XM_005630373, XM_014118332, XM_014122704, XM_014122813, XM_014114431, XM_014110324, XM_014121145, XM_014121143, XM_014118339, XM_005615864, XM_005625275, XM_005623396, XM_014120352, XM_014118338, XM_005635038, XM_005621786, XM_005636258,
XM_005639671, XM_847331, XM_014118658, XM_014116019, XM_005633626, XM_014118335, XM_005615862, XM_014111561, XM_547148, XM_005615728, XM_014110327, XM_014121142, XM_014121144, XM_005622602, XM_005635039, XM_014107153, XM_005630374, XM_005615866, XM_005615872, XM_005633627, XM_540229, XM_005615868, XM_014121146, XM_014122706
